cellular response to glyoxal
Mus musculus, Gene Ontology annotations

Any process that results in a change in state or activity of a cell (in terms of movement, secretion, enzyme production, gene expression, etc.) as a result of a glyoxal stimulus.

Identifier: GO:0036471
Parent terms: is a cellular response to aldehyde
Aspect: biological process
Evidence codes: IEA electronic annotation; IMP mutant phenotype; ISO sequence orthology

Genes annotated directly (1):
- Park7 (Parkinson disease (autosomal recessive, early onset) 7): involved in, IMP PMID:22523093; IEA; ISO
